GAD Gene-Disease Associations
Organism: Homo sapiens
Source: Harmonizome
Gene-disease associations curated from genetic association studies

CYP2C8 (visual disorder; disease cluster belonging to disease group infection (Genetic Association Database))
TLR4 (epilepsy; neurocysticercosis; disease cluster belonging to disease group neurological (Genetic Association Database))
P2RX7 (chorioretinitis; toxoplasmosis, congenital; disease cluster belonging to disease group vision (Genetic Association Database))
IL13, IL2, IL4, RUNX3 (gastric atrophy)
OPRM1 (liver cirrhosis, biliary; pruritus; disease cluster belonging to disease group unknown (Genetic Association Database))
ACE (contact dermatitis; dermatitis, contact; disease cluster belonging to disease group unknown (Genetic Association Database))
TNF (hepatitis c; lichen planus, oral; disease cluster belonging to disease group infection (Genetic Association Database))
SLC6A4 (anxiety reactivity; disease cluster belonging to disease group psych (Genetic Association Database))
EGR2, GJB1, MPZ, PMP22 (neuropathy, charcot-marie-tooth; disease cluster belonging to disease group neurological (Genetic Association Database))
SERPING1 (choroid diseases)
VDR (kidney diseases; lithiasis; disease cluster belonging to disease group renal (Genetic Association Database))
IL6 (cachexia; pancreatic neoplasms; disease cluster belonging to disease group cancer (Genetic Association Database))
SLC6A4 (severe hyperkinetic disorders; disease cluster belonging to disease group other (Genetic Association Database))
SLC6A3, SLC6A4 (attention deficit disorder; A specific developmental disorder that is characterized by co-existence of attentional problems and hyperactivity, with each behavior occurring infrequently alone and symptoms starting before seven years of age. (Human Disease Ontology, DOID_1094))
PTPRC (htlv-1 associated myelopathy/tropical spastic; paraparesis; disease cluster belonging to disease group infection (Genetic Association Database))
LAMB2, NPHS2, WT1 (eye diseases; glomerulosclerosis, focal segmental; nephrotic syndrome; disease cluster belonging to disease group vision (Genetic Association Database))
HLA-A, HLA-B, HLA-DQB1, HLA-DRB1 (tuberculosis, osteoarticular)
PDCD1, PTGS2 (inflammatory disease; disease cluster belonging to disease group immune (Genetic Association Database))
CCR2, CCR5 (renal allograft survival; disease cluster belonging to disease group renal (Genetic Association Database))
ITGAV (carcinoma, hepatocellular; hepatitis b, chronic; disease cluster belonging to disease group cancer (Genetic Association Database))
ABCB1, FKBP5, HSD11B1, NR3C1, PTPN22 (addison disease; An adrenal cortical hypofunction that is characterized by insufficient steroid hormone production by the adrenal glands. (Human Disease Ontology, DOID_13774))
NPHS1, NPHS2 (aids-associated nephropathy; focal segmental glomsclerosis; glomerulosclerosis, focal segmental; disease cluster belonging to disease group unknown (Genetic Association Database))
APOE (dementia; olfaction disorders; disease cluster belonging to disease group neurological (Genetic Association Database))
PRNP (diverse clinicopathologic phenotypes; disease cluster belonging to disease group other (Genetic Association Database))
PON1 (pesticide toxicity; disease cluster belonging to disease group metabolic (Genetic Association Database))
HLA-DQB1, HLA-DRB1 (myopathy, idiopathic inflammatory; disease cluster belonging to disease group immune (Genetic Association Database))
CCR5, CXCL8 (severe rsv bronchiolitis; disease cluster belonging to disease group infection (Genetic Association Database))
APOC3 (hypercholesterolemia; hypertriglyceridemia; disease cluster belonging to disease group metabolic (Genetic Association Database))
ESR1 (endometriosis adenomyosis and leiomyomata.; disease cluster belonging to disease group reproduction (Genetic Association Database))
APOB, CETP, LDLR, TLR4, UCP1 (atherosclerosis; hypercholesterolemia; disease cluster belonging to disease group unknown (Genetic Association Database))
